# imipramine

Organism: Mus musculus
Source: DrugCentral

Targets (7):
- Drd2 (dopamine receptor D2): pKi 6.14; gpcr
- Htr2c (5-hydroxytryptamine (serotonin) receptor 2C): pKi 6.8; gpcr
- Kcnj5 (potassium inwardly-rectifying channel, subfamily J, member 5): blocker; pEC50 4.5; ion channel
- Kcnj6 (potassium inwardly-rectifying channel, subfamily J, member 6): blocker; pIC50 4.3; ion channel
- Slc6a2 (solute carrier family 6 (neurotransmitter transporter, noradrenalin), member 2): pKi 7.92; transporter
- Slc6a3 (solute carrier family 6 (neurotransmitter transporter, dopamine), member 3): pKi 7.38; transporter
- Slc6a4 (solute carrier family 6 (neurotransmitter transporter, serotonin), member 4): pKi 8.3; transporter
